Organism: Danio rerio
Source: Gene Ontology annotations
Aspect: molecular function
Further genes annotated only to more specific terms: 496
Evidence codes: IEA electronic annotation

Genes annotated directly: enables, IEA (5):
- nudt3a (nudix (nucleoside diphosphate linked moiety X)-type motif 3a)
- nudt3b (nudix (nucleoside diphosphate linked moiety X)-type motif 3b)
- nudt4a (nudix (nucleoside diphosphate linked moiety X)-type motif 4a)
- prune1 (prune exopolyphosphatase 1)
- thtpa (thiamine triphosphatase)

GO term: pyrophosphatase activity
Catalysis of the hydrolysis of a pyrophosphate bond (diphosphate bond) between two phosphate groups.
Identifier: GO:0016462
Parent terms: is a hydrolase activity, acting on acid anhydrides, in phosphorus-containing anhydrides
Child terms with annotated genes: diacylglycerol diphosphate phosphatase activity (1); apyrase activity (4); exopolyphosphatase activity (1); inorganic diphosphate phosphatase activity (3); dinucleotide phosphatase activity (2); diphosphoinositol-polyphosphate diphosphatase activity (3); coenzyme A diphosphatase activity (6); nucleoside diphosphate phosphatase activity (11); ribonucleoside triphosphate phosphatase activity (464); DNA 5'-adenosine monophosphate hydrolase activity (1); nucleoside triphosphate diphosphatase activity (4); adenosine-tetraphosphatase activity (1); ADP-ribose diphosphatase activity (2); bis(5'-adenosyl)-triphosphatase activity (2); CDP-glycerol diphosphatase activity (1); thiamine triphosphate phosphatase activity (2); inorganic triphosphate phosphatase activity (1); isoprenoid diphosphate phosphatase activity (2); DNA-3'-diphospho-5'-guanosine diphosphatase activity (1); mRNA 5'-triphosphate monophosphatase activity (1); 5'-(N(7)-methyl 5'-triphosphoguanosine)-[mRNA] diphosphatase activity (1); 5'-(N(7)-methylguanosine 5'-triphospho)-[mRNA] hydrolase activity (2)
